# Common atrium

Organism: Homo sapiens
Source: Human Phenotype Ontology gene annotations

Complete absence of the interatrial septum with common atrioventricular valve and two atrioventricular connections.

Genes with this phenotype in their diseases (14):
- ACVR2B (activin A receptor type 2B): heterotaxy, visceral, 4, autosomal (OMIM:613751, 1/2)
- CFAP53 (cilia and flagella associated protein 53): heterotaxy, visceral, 6, autosomal (OMIM:614779, 1/2)
- CIROP (ciliated left-right organizer metallopeptidase): visceral heterotaxy 12 (OMIM:619702, 2/21)
- CLXN (calaxin): ciliary dyskinesia, primary, 53 (OMIM:620642, 1/3)
- EVC (EvC ciliary complex subunit 1): Ellis-van Creveld syndrome (OMIM:225500)
- EVC2 (EvC ciliary complex subunit 2): Ellis-van Creveld syndrome (OMIM:225500)
- GDF1 (growth differentiation factor 1): right atrial isomerism (OMIM:208530, 5/5)
- IFT56 (intraflagellar transport 56): biliary, renal, neurologic, and skeletal syndrome (OMIM:619534, 1/6)
- MMP21 (matrix metallopeptidase 21): heterotaxy, visceral, 7, autosomal (OMIM:616749)
- PRKACB (protein kinase cAMP-activated catalytic subunit beta): cardioacrofacial dysplasia 2 (OMIM:619143, 3/4)
- TBX5 (T-box transcription factor 5): Holt-Oram syndrome (OMIM:142900, 1/153)
- UGGT1 (UDP-glucose glycoprotein glucosyltransferase 1): Congenital disorder of glycosylation, type IICC (OMIM:621381, 1/1)
- WT1 (WT1 transcription factor): Meacham Winn Culler Syndrome (OMIM:608978, 1/13)
- ZIC3 (Zic family zinc finger 3): heterotaxy, visceral, 1, X-linked (OMIM:306955)

Identifier: HP:0011565
Synonyms: Single atrium
Parent terms: is a Abnormal cardiac atrium morphology
